Macrotus californicus: curated Gene Ontology annotations
Source: UniProt-GOA
Evidence codes: ISS sequence or structural similarity

cytochrome-c oxidase activity (molecular function, GO:0004129)
- MT-CO2 (Cytochrome c oxidase subunit 2): enables, ISS; contributes to, ISS

mitochondrial inner membrane (cellular component, GO:0005743)
- MT-CYB (Cytochrome b): located in, ISS
- MT-CO2: located in, ISS

respiratory chain complex IV (cellular component, GO:0045277)
- MT-CO2: part of, ISS
